heparan sulfate proteoglycan metabolic process (GO:0030201)
Drosophila melanogaster, FlyEnrichr library GO Biological Process 2018

Set type: genes annotated to a Gene Ontology biological process

Genes (14):
sgl, ttv, oxt, Papst2, sfl, botv, sll, beta3GalTII, GlcAT-I, Hs2st, Efr, Hs6st, beta4GalT7, Hsepi
